Gene list: GOBP_SHORT_TERM_MEMORY
Species: Homo sapiens
Database: MSigDB 2026.2.Hs, GO biological process
Description: short-term memory
Exact source: GO:0007614

Members (9):
LCN2 MDK SERPINF1 NPAS4 SLC2A4 CUX2 CHRNA7 CALB1 ADNP
